Organism: Candidozyma auris
Source: Gene Ontology annotations
Aspect: molecular function
Evidence codes: IMP mutant phenotype

Genes annotated directly (2):
- KRE6: enables, IMP PMID:40628778
- KRE6b: enables, IMP PMID:40628778

Further genes annotated to more specific terms (2):
B9J08_003480 XOG1

GO term: beta-glucosidase activity
Catalysis of the hydrolysis of terminal, non-reducing beta-D-glucose residues with release of beta-D-glucose.
Identifier: GO:0008422
Synonyms: beta-D-glucosidase activity; beta-glucoside glucohydrolase activity
Parent terms: is a glucosidase activity
Child terms with annotated genes: glucan endo-1,3-beta-D-glucosidase activity (1); glucan endo-1,6-beta-glucosidase activity (1)
